# galactose binding

Organism: Macaca mulatta
Source: Gene Ontology annotations
Aspect: molecular function
Evidence codes: IEA electronic annotation

Binding to aldohexose galactose (galacto-hexose), a common constituent of many oligo- and polysaccharides.

Genes annotated directly (2):
- ENG (endoglin): enables, IEA
- GALK1 (galactokinase 1): enables, IEA

Identifier: GO:0005534
Parent terms: is a monosaccharide binding
